Organism: Homo sapiens
Source: miEAA, GO Annotations indirect mature

microRNAs (192):
hsa-let-7a-5p, hsa-let-7b-5p, hsa-let-7c-5p, hsa-let-7d-5p, hsa-let-7e-5p, hsa-let-7f-5p, hsa-let-7g-5p, hsa-let-7i-5p, hsa-miR-124-3p, hsa-miR-1247-3p, hsa-miR-125a-3p, hsa-miR-1262, hsa-miR-1263, hsa-miR-1273h-5p, hsa-miR-1285-3p, hsa-miR-1293, hsa-miR-1295b-5p, hsa-miR-1324, hsa-miR-149-3p, hsa-miR-150-3p, hsa-miR-1538, hsa-miR-155-5p, hsa-miR-16-5p, hsa-miR-186-5p, hsa-miR-1909-3p,
hsa-miR-1912-3p, hsa-miR-196a-5p, hsa-miR-208a-5p, hsa-miR-208b-5p, hsa-miR-21-5p, hsa-miR-218-5p, hsa-miR-2278, hsa-miR-23b-3p, hsa-miR-24-3p, hsa-miR-2467-3p, hsa-miR-29a-3p, hsa-miR-29b-3p, hsa-miR-29c-3p, hsa-miR-30b-3p, hsa-miR-30c-1-3p, hsa-miR-30c-2-3p, hsa-miR-3122, hsa-miR-3125, hsa-miR-3150b-3p, hsa-miR-3154, hsa-miR-3165, hsa-miR-3179, hsa-miR-3187-5p, hsa-miR-3202, hsa-miR-335-5p,
hsa-miR-34a-5p, hsa-miR-3622b-5p, hsa-miR-363-5p, hsa-miR-3668, hsa-miR-3689a-3p, hsa-miR-3689b-3p, hsa-miR-3689c, hsa-miR-3692-3p, hsa-miR-374c-3p, hsa-miR-383-3p, hsa-miR-3913-5p, hsa-miR-3916, hsa-miR-3929, hsa-miR-3945, hsa-miR-412-3p, hsa-miR-4253, hsa-miR-4257, hsa-miR-4263, hsa-miR-4266, hsa-miR-4270, hsa-miR-4284, hsa-miR-432-5p, hsa-miR-4436b-3p, hsa-miR-4436b-5p, hsa-miR-4441,
hsa-miR-4446-3p, hsa-miR-4458, hsa-miR-4468, hsa-miR-4476, hsa-miR-4477a, hsa-miR-4478, hsa-miR-4483, hsa-miR-4492, hsa-miR-4498, hsa-miR-4500, hsa-miR-4505, hsa-miR-450a-1-3p, hsa-miR-4632-5p, hsa-miR-4651, hsa-miR-4677-3p, hsa-miR-4688, hsa-miR-4691-5p, hsa-miR-4695-5p, hsa-miR-4701-3p, hsa-miR-4728-5p, hsa-miR-4745-3p, hsa-miR-4747-3p, hsa-miR-4747-5p, hsa-miR-4779, hsa-miR-4784,
hsa-miR-485-5p, hsa-miR-5001-5p, hsa-miR-5008-5p, hsa-miR-5189-5p, hsa-miR-5193, hsa-miR-5196-5p, hsa-miR-544a, hsa-miR-548ac, hsa-miR-548ae-3p, hsa-miR-548ah-3p, hsa-miR-548aj-3p, hsa-miR-548am-3p, hsa-miR-548aq-3p, hsa-miR-548bb-3p, hsa-miR-548d-3p, hsa-miR-548h-3p, hsa-miR-548j-3p, hsa-miR-548x-3p, hsa-miR-548z, hsa-miR-5579-3p, hsa-miR-5582-3p, hsa-miR-5682, hsa-miR-576-5p, hsa-miR-5787, hsa-miR-583,
hsa-miR-608, hsa-miR-6083, hsa-miR-612, hsa-miR-6132, hsa-miR-6134, hsa-miR-615-3p, hsa-miR-6509-3p, hsa-miR-6510-5p, hsa-miR-6511b-5p, hsa-miR-6513-5p, hsa-miR-652-3p, hsa-miR-660-3p, hsa-miR-665, hsa-miR-6722-3p, hsa-miR-6731-5p, hsa-miR-6732-5p, hsa-miR-6735-5p, hsa-miR-6736-5p, hsa-miR-6743-5p, hsa-miR-6745, hsa-miR-6748-5p, hsa-miR-6749-3p, hsa-miR-6752-5p, hsa-miR-6753-5p, hsa-miR-6754-5p,
hsa-miR-6756-5p, hsa-miR-6760-5p, hsa-miR-6766-5p, hsa-miR-6769a-5p, hsa-miR-6769b-5p, hsa-miR-6779-5p, hsa-miR-6780a-5p, hsa-miR-6785-5p, hsa-miR-6788-5p, hsa-miR-6792-3p, hsa-miR-6795-3p, hsa-miR-6799-5p, hsa-miR-6811-5p, hsa-miR-6826-3p, hsa-miR-6836-5p, hsa-miR-6842-5p, hsa-miR-6859-5p, hsa-miR-6860, hsa-miR-6862-5p, hsa-miR-6871-3p, hsa-miR-6876-5p, hsa-miR-6879-5p, hsa-miR-6883-5p, hsa-miR-6884-5p, hsa-miR-6887-3p,
hsa-miR-7-5p, hsa-miR-7106-5p, hsa-miR-7110-5p, hsa-miR-7113-5p, hsa-miR-7160-5p, hsa-miR-7162-3p, hsa-miR-762, hsa-miR-765, hsa-miR-767-5p, hsa-miR-7843-5p, hsa-miR-7854-3p, hsa-miR-7974, hsa-miR-7977, hsa-miR-8085, hsa-miR-877-3p, hsa-miR-887-5p, hsa-miR-98-5p

microRNA set: regulation of protein secretion (GO:0050708)
